Organism: Mus musculus
Source: miEAA, GO Annotations indirect mature

microRNAs (13):
- mmu-miR-541-5p
- mmu-miR-34b-5p
- mmu-miR-301b-3p
- mmu-miR-9-5p
- mmu-miR-146a-5p
- mmu-miR-124-3p
- mmu-miR-146a-3p
- mmu-miR-125a-5p
- mmu-miR-16-5p
- mmu-miR-144-3p
- mmu-miR-15a-5p
- mmu-miR-425-5p
- mmu-miR-7b-5p

microRNA set: CD40 receptor complex (GO:0035631)
